# Hypocalciuric hypercalcemia, familial, type 1

Organism: Homo sapiens
Source: DisGeNET, all sources
Class: Disease or Syndrome

Score 0.3 or more (2):
CASR, AP2S1

Score 0.1 to 0.3 (3):
- GNA11 (G protein subunit alpha 11)
- HFE (homeostatic iron regulator)
- PTH (parathyroid hormone)

Score below 0.1, mostly text-mined (41):
MEN1, MTHFR, ALPP, ATHS, DMRT1, SLC11A2, REN, SLPI, CCL27, CHMP2B, ATRNL1, PDLIM3, NAT10, WNK4, CDC73, ASRGL1, AGT, AQP2, BGLAP, CEACAM1, CDKN1B, CRYGD, EMP1, GCG, GSTP1,
HPT, MPO, MYH7, SERPINA1, PTGS2, RNASE1, SLC12A3, SPINK1, TGFB1, TNF, MTA1, RAPGEF5, TRPV5, HAMP, PTRH1, MIR183

UMLS: C0342637
